Organism: Drosophila melanogaster
Source: FlyBase phenotype annotations (phenotypic class, or the anatomical structure affected)

Genes whose perturbation gives this phenotype (1):
- Sgf11 (SAGA associated factor 11kDa): Sgf11<e01308> PMID:18188155

Phenotype: embryonic dorsal longitudinal glial cell
Embryonic interface glial cell that has its final (larval) position at the dorsal surface of the neuropil (Ito et al., 1995). There are usually four of these cells per hemineuromere in the late larva (Ito et al., 1995; Beckervordersandforth et al., 2008; Peco et al., 2016). Two of these are a sibling pair that will become larval astrocytes, the other two are siblings to the two ventral longitudinal glia, with one of these pairs becoming astrocytes and the other becoming ensheathing glia (Peco et al., 2016).
Identifier: FBbt:00001312
Synonyms: A-LG; anterior LG; anterior longitudinal glial cell; D-IG; dorsal IG; dorsal interface glial cell
Parent terms: is a embryonic longitudinal glial cell
